Organism: Mus musculus
Source: MouseCyc, ConsensusPathDB

Genes (5):
- Fdps (farnesyl diphosphate synthetase)
- Ggps1 (geranylgeranyl diphosphate synthase 1)
- Idi1 (isopentenyl-diphosphate delta isomerase)
- Idi2 (isopentenyl-diphosphate delta isomerase 2)
- Nudt12 (nudix hydrolase 12)

Pathway: trans, trans-farnesyl diphosphate biosynthesis
